Organism: Homo sapiens
Source: Comparative Toxicogenomics Database

Marker or mechanism genes (4):
- ELP4 (elongator acetyltransferase complex subunit 4): OMIM 617141
- PAX6 (paired box 6): PMID 18322702, 30221735
- TRIM44 (TRIM family member 44): OMIM 617142
- WT1 (WT1 transcription factor): OMIM 106210

Disease: Aniridia
Identifier: MESH:D015783
